negative regulation of neuron death (GO:1901215)
Danio rerio, FishEnrichr library GO Biological Process 2018

Set type: genes annotated to a Gene Ontology biological process

Genes (21):
apoea, apoeb, bdnf, cdk10, cdk5, cln3, cntf, cpeb4a, fbxo7, foxb1a, gdnfa, gper1, grinab, kdm5c, m17, ngfa, ngfb, ntf3, ogg1, psenen, yju2
